Disease: cryptogenic organizing pneumonia
Species: Rattus norvegicus
Database: Rat Genome Database disease ontology annotations
Description: An idiopathic interstitial pneumonia characterized by lung inflammation and scarring that obstructs the small airways and air sacs of the lungs (alveoli). A flu-like illness, with a cough, fever, a feeling of illness (malaise), fatigue, and weight loss, heralds the onset in about 50% of people. Frequent presence of crackling sounds (called Velcro crackles) when the doctor listens with a stethoscope.
Identifier: DOID:0050157
Synonyms: BOOP; bronchiolitis obliterans organising pneumonia; bronchiolitis obliterans organizing pneumonia; cryptogenic organising pneumonia; Cryptogenic organising pneumonitis; Cryptogenic Organizing Pneumonias
Parent terms: is a idiopathic interstitial pneumonia; is a Organizing Pneumonia
Evidence codes: ISO sequence orthology

Genes annotated directly (2):
- Tnfrsf1b (TNF receptor superfamily member 1B): ISO PMID:21144722
- Tnfrsf1a (TNF receptor superfamily member 1A): ISO PMID:21144722
